Gene set: 17638894-Table2
Species: Homo sapiens
Database: Harmonizome dataset GeneSigDB Published Gene Signatures
Study: PMID:17638894
Link: http://genesigdb.org/genesigdb/signaturedetail.jsp?signatureId=17638894-Table2
Set type: PubMedID
Association: gene-PubMedID associations by PubMedID of publication reporting gene signature
Measurement: association by data aggregation

Genes (81):
MAF HSD17B11 CHST10 MAN1A1 HSPA1A GJA1 EFNA1 KHDC1L CDKN2B CARD10 PDGFB GRAP WNT5A NOTCH3 KIT THBS4 CD44 JAG1 XPR1 USP36 MDFI JAG2 JUNB EGFR BIRC3
MMP7 MYCN NRP1 GAS6 FHIT TRAF1 PCDHB17P MAST1 CAV1 PTGES SPARCL1 JAM2 IFI16 CHIT1 SP5 MAOA NOX4 MAP3K6 KRT13 STK17B CELSR2 CNTN6 FGF9 DUSP18 GJB4
CYP2J2 SDF4 C3 S100A14 ABCC3 EPHX2 ABCG2 NDRG4 PDGFRL GSPT2 SERPINI1 EMP2 MAPK4 CEBPD MAP2K7 EMP1 TIMP3 TIMP2 HSPB2 MAP3K10 CST8 NOTCH1 FLT1 PDGFD NEGR1
DHH CCL20 PPP2R2B IL17B COL8A1 EPSTI1
